Organism: Homo sapiens
Source: Harmonizome dataset HMDB Metabolites of Enzymes
Set type: metabolite
Association: protein-metabolite associations by manual literature curation
Measurement: association by literature curation

Genes (34):
PNPLA4, MOGAT2, APOE, PNLIPRP2, CEL, APOA4, MOGAT3, LIPC, DGAT1, LIPE, PNPLA3, MTTP, MOGAT1, SLC27A1, PNLIPRP1, APOC3, CES1, LIPG, APOA1, MGLL, PLB1, CD36, LIPA, DGAT2, PNLIP,
APOB, CPT1A, CETP, LPL, CPT2, APOA5, LIPF, CPT1B, P4HB

Set: TG(22:0/22:4(7Z,10Z,13Z,16Z)/20:4(8Z,11Z,14Z,17Z))
Link: http://www.hmdb.ca/metabolites/HMDB46801
